GO term: inward rectifier potassium channel inhibitor activity
Species: Homo sapiens
Database: Gene Ontology annotations
Description: Binds to and stops, prevents, or reduces the activity of an inwardly rectifying potassium channel.
Identifier: GO:0070320
Parent terms: is a potassium channel inhibitor activity
Aspect: molecular function
Evidence codes: IDA direct assay

Genes annotated directly (1):
- CAV1 (caveolin 1): enables, IDA (has input KCNH2) PMID:18923542
